microRNA: hsa-miR-3181
Species: Homo sapiens
Database: DIANA-TarBase v9

Targets supported by CLASH (1):
- ATP5F1E (ATP synthase F1 subunit epsilon)

Targets supported by PAR-CLIP (2):
RPL28, LOC128125822
